regulation of double-strand break repair via nonhomologous end joining
Rattus norvegicus, Gene Ontology annotations

Any process that modulates the frequency, rate or extent of double-strand break repair via nonhomologous end joining.

Identifier: GO:2001032
Synonyms: regulation of NHEJ
Parent terms: is a regulation of double-strand break repair
Regulates: regulates double-strand break repair via nonhomologous end joining
Child terms with annotated genes: negative regulation of double-strand break repair via nonhomologous end joining (7); positive regulation of double-strand break repair via nonhomologous end joining (17)
Aspect: biological process
Evidence codes: IEA electronic annotation; ISO sequence orthology; ISS sequence or structural similarity

Genes annotated directly (6):
- Mrnip (MRN complex interacting protein): involved in, ISO
- Shld1 (shieldin complex subunit 1): involved in, IEA
- Usp51 (ubiquitin specific peptidase 51): involved in, ISO
- Nsd2 (nuclear receptor binding SET domain protein 2): acts upstream of or within, ISO
- Dek (DEK proto-oncogene): acts upstream of or within, ISO
- Pot1 (protection of telomeres 1): involved in, ISO

Shown not to apply (2):
- Was (WASP actin nucleation promoting factor): involved in, ISO
- Actr2 (actin related protein 2): involved in, ISS; ISO

Further genes annotated to more specific terms (22):
Aunip, Cyren, Ercc6, Fh, Hmga2, Hsf1, Kdm4d, Kmt5b, Kmt5c, Mad2l2, Mre11, Nudt16l1, Parp3, Pnkp, Prkdc, Rif1, Setmar, Shld2, Shld3, Smchd1, Top2b, Wrap53
